# distal muscular dystrophy

Organism: Homo sapiens
Source: Harmonizome dataset DISEASES Text-mining Gene-Disease Association Evidence Scores
Set type: disease
Association: gene-disease associations from automated text-mining of biomedical literature
Measurement: association by text-mining

Genes (80):
- GNE (glucosamine (UDP-N-acetyl)-2-epimerase/N-acetylmannosamine kinase)
- DYSF (dysferlin)
- ANO5 (anoctamin 5)
- MYOT (myotilin)
- MYH7 (myosin heavy chain 7)
- CAV3 (caveolin 3)
- MYH6 (myosin heavy chain 6)
- MATR3 (matrin 3)
- MYH8 (myosin heavy chain 8)
- TTN (titin)
- NEB (nebulin)
- MYH3 (myosin heavy chain 3)
- LDB3 (LIM domain binding 3)
- DMD (dystrophin)
- MYH2 (myosin heavy chain 2)
- CAPN3 (calpain 3)
- SYT3 (synaptotagmin 3)
- FLNC (filamin C)
- VCP (valosin containing protein)
- OTOF (otoferlin)
- MMD2 (monocyte to macrophage differentiation associated 2)
- TNNI1 (troponin I1, slow skeletal type)
- CRYAB (crystallin alpha B)
- MYH14 (myosin heavy chain 14)
- RNMT (RNA guanine-7 methyltransferase)
- PSMG3 (proteasome assembly chaperone 3)
- NSUN2 (NOP2/Sun RNA methyltransferase 2)
- LY86 (lymphocyte antigen 86)
- TNNI2 (troponin I2, fast skeletal type)
- SGCA (sarcoglycan alpha)
- KTN1 (kinectin 1)
- LAMP2 (lysosome associated membrane protein 2)
- TNNT3 (troponin T3, fast skeletal type)
- CFL2 (cofilin 2)
- PABPN1 (poly(A) binding protein nuclear 1)
- AHNAK (AHNAK nucleoprotein)
- ANKRD2 (ankyrin repeat domain 2)
- SYNM (synemin)
- EMD (emerin)
- ACTN2 (actinin alpha 2)
- CTSS (cathepsin S)
- LAMA2 (laminin subunit alpha 2)
- MYOF (myoferlin)
- ITGA7 (integrin subunit alpha 7)
- TPM2 (tropomyosin 2)
- RENBP (renin binding protein)
- MMD (monocyte to macrophage differentiation associated)
- DES (desmin)
- UTRN (utrophin)
- SELENON (selenoprotein N)
- CAVIN1 (caveolae associated protein 1)
- TNNT1 (troponin T1, slow skeletal type)
- TIA1 (TIA1 cytotoxic granule associated RNA binding protein)
- FLOT1 (flotillin 1)
- APPL1 (adaptor protein, phosphotyrosine interacting with PH domain and leucine zipper 1)
- CHMP2B (charged multivesicular body protein 2B)
- CUL3 (cullin 3)
- PIK3C2A (phosphatidylinositol-4-phosphate 3-kinase catalytic subunit type 2 alpha)
- FLNB (filamin B)
- GAA (alpha glucosidase)
- BAG3 (BAG cochaperone 3)
- HCK (HCK proto-oncogene, Src family tyrosine kinase)
- ACP3 (acid phosphatase 3)
- CDK5 (cyclin dependent kinase 5)
- TPM1 (tropomyosin 1)
- PNPLA2 (patatin like domain 2, triacylglycerol lipase)
- CLCN1 (chloride voltage-gated channel 1)
- DAG1 (dystroglycan 1)
- SMN2 (survival of motor neuron 2, centromeric)
- BIN1 (bridging integrator 1)
- HSPA5 (heat shock protein family A (Hsp70) member 5)
- POLG (DNA polymerase gamma, catalytic subunit)
- MAP1LC3B (microtubule associated protein 1 light chain 3 beta)
- TPM3 (tropomyosin 3)
- SGCD (sarcoglycan delta)
- ERN1 (endoplasmic reticulum to nucleus signaling 1)
- MTM1 (myotubularin 1)
- SCN4A (sodium voltage-gated channel alpha subunit 4)
- OGT (O-linked N-acetylglucosamine (GlcNAc) transferase)
- ACTA1 (actin alpha 1, skeletal muscle)
